Apis cerana: curated Gene Ontology annotations
Source: UniProt-GOA
Evidence codes: IDA direct assay; ISS sequence or structural similarity; TAS traceable author statement

extracellular region (cellular component, GO:0005576)
- A0A2R4SV19 (Venom serine protease inhibitor): located in, TAS PMID:28917645
- MELT (Melittin-N): located in, ISS
- A0A0K1YW63 (Secapin): located in, IDA PMID:27208884

antibacterial innate immune response (biological process, GO:0140367)
- A0A0K1YW63: involved in, IDA PMID:39224503; involved in, IDA PMID:27208884

antifungal innate immune response (biological process, GO:0061760)
- A0A0K1YW63: involved in, IDA PMID:27208884

defense response to Gram-negative bacterium (biological process, GO:0050829)
- A0A0K1YW63: involved in, IDA PMID:39224503; involved in, IDA

defense response to Gram-positive bacterium (biological process, GO:0050830)
- A0A0K1YW63: involved in, IDA

defense response to bacterium (biological process, GO:0042742)
- A0A2R4SV19: involved in, IDA PMID:28917645

defense response to fungus (biological process, GO:0050832)
- A0A2R4SV19: involved in, IDA PMID:28917645
- A0A0K1YW63: involved in, IDA

killing of cells of another organism (biological process, GO:0031640)
- A0A2R4SV19: involved in, IDA PMID:28917645
- A0A0K1YW63: involved in, IDA; involved in, IDA PMID:27208884

venom-mediated depletion of circulating fibrinogen (biological process, GO:0044536)
- A0A0K1YW63: involved in, IDA in interaction with taxon 9606 PMID:27208884

venom-mediated suppression of fibrinolysis (biological process, GO:0140099)
- A0A0K1YW63: involved in, IDA PMID:27208884

serine-type endopeptidase inhibitor activity (molecular function, GO:0004867)
- A0A2R4SV19: enables, IDA PMID:28917645
- A0A0K1YW63: enables, IDA PMID:27208884
